microRNA set: cytokine receptor binding (GO:0005126)
Species: Mus musculus
Database: miEAA, GO Annotations indirect mature

microRNAs (14):
mmu-miR-188-5p, mmu-miR-1894-5p, mmu-miR-204-5p, mmu-miR-211-5p, mmu-miR-23a-3p, mmu-miR-297a-5p, mmu-miR-297b-5p, mmu-miR-297c-5p, mmu-miR-3103-3p, mmu-miR-3473d, mmu-miR-375-3p, mmu-miR-505-5p, mmu-miR-674-5p, mmu-miR-692
